microRNA set: positive regulation of cellular response to hypoxia (GO:1900039)
Species: Mus musculus
Database: miEAA, GO Annotations mature

microRNAs (1):
- mmu-miR-21a-5p
